Organism: Homo sapiens
Source: miEAA, miRPathDB GO Molecular function mature

microRNAs (1):
- hsa-miR-149-5p

microRNA set: DNA ligase activity
